# Morning myoclonic jerks

Organism: Homo sapiens
Source: DisGeNET, all sources
Class: Finding

Score 0.1 to 0.3 (11):
- CACNB4 (calcium voltage-gated channel auxiliary subunit beta 4)
- SCARB2 (scavenger receptor class B member 2)
- CLCN2 (chloride voltage-gated channel 2)
- CSTB (cystatin B)
- GABRA1 (gamma-aminobutyric acid type A receptor subunit alpha1)
- GABRD (gamma-aminobutyric acid type A receptor subunit delta)
- KCNQ3 (potassium voltage-gated channel subfamily Q member 3)
- JRK (Jrk helix-turn-helix protein)
- CILK1 (ciliogenesis associated kinase 1)
- EFHC1 (EF-hand domain containing 1)
- PRICKLE1 (prickle planar cell polarity protein 1)

UMLS: C1847164
